# molybdate ion transport

Organism: Aspergillus nidulans FGSC A4
Source: Gene Ontology annotations
Aspect: biological process
Evidence codes: IEA electronic annotation

The directed movement of molybdate (MoO4 2-) ions into, out of or within a cell, or between cells, by means of some agent such as a transporter or pore. Molybdate is the bivalent anion derived from molybdic acid.

Genes annotated directly (1):
- ANIA_04645 (putative sulfate/molybdate transporter): involved in, IEA

Identifier: GO:0015689
Parent terms: is a inorganic anion transport
Child terms with annotated genes: molybdate ion export from vacuole (1)
